LARGE2 (Homo sapiens): relations recorded in MSigDB transcription factor motif sets

LARGE2 has its expression controlled by LEF1; MAZ; RFX1; SP1; TCF3.